iModulon: Uncharacterized-12 iModulon
Species: Pseudomonas aeruginosa PAO1
Database: iModulonDB, dataset precise411
Category: Uncharacterized
Method: independent component analysis of an RNA expression compendium
Expression variance explained: 2.33%

Member genes:
- betC (PA0031): choline sulfatase [Inorganic ion transport and metabolism]
- PA0033: hypothetical protein [Signal transduction mechanisms]
- PA0111: hypothetical protein [Function unknown]
- PA0138: ABC transporter permease [Intracellular trafficking, secretion, and vesicular transport]
- PA0144: hypothetical protein [Nucleotide transport and metabolism]
- PA0202: amidase [Translation, ribosomal structure and biogenesis]
- PA0205: ABC transporter permease [Amino acid transport and metabolism]
- mdcA (PA0208): malonate decarboxylase subunit alpha [Lipid transport and metabolism]
- PA0214: acyl transferase [Lipid transport and metabolism]
- PA0220: amino acid APC family transporter [Amino acid transport and metabolism]
- PA0224: class II aldolase/adducin domain-containing protein [Carbohydrate transport and metabolism]
- PA0240: porin [Function unknown]
- PA0251: hypothetical protein [Function unknown]
- PA0324: ABC transporter permease [Amino acid transport and metabolism]
- PA0334: major facilitator superfamily transporter [Amino acid transport and metabolism]
- PA0434: hypothetical protein [Inorganic ion transport and metabolism]
- PA0439: dihydropyrimidine dehydrogenase [Energy production and conversion]
- PA0444: allantoate amidohydrolase [Amino acid transport and metabolism]
- PA0483: acetyltransferase [Transcription]
- PA0498: hypothetical protein [Cell motility]
- PA0521: cytochrome C oxidase subunit [Energy production and conversion]
- PA0532: hypothetical protein
- PA0573: hypothetical protein [Replication, recombination and repair]
- PA0671: hypothetical protein [Function unknown]
- PA0688: alkaline phosphatase L [Inorganic ion transport and metabolism]
- PA0702: hypothetical protein [Lipid transport and metabolism]
- PA0712: hypothetical protein [Function unknown]
- PA0751: hypothetical protein [Function unknown]
- PA0790: hypothetical protein [Function unknown]
- PA0809: divalent metal cation transporter MntH [Inorganic ion transport and metabolism]
- PA0811: major facilitator superfamily transporter [Carbohydrate transport and metabolism]
- PA0812: hypothetical protein [Function unknown]
- PA0813: hypothetical protein [Amino acid transport and metabolism]
- PA0821: hypothetical protein [Function unknown]
- PA0823: hypothetical protein [Function unknown]
- PA0824: hypothetical protein [Function unknown]
- PA0842: glycosyl transferase family protein [Cell wall/membrane/envelope biogenesis]
- PA0875: hypothetical protein [Function unknown]
- PA0884: C4-dicarboxylate-binding protein [Carbohydrate transport and metabolism]
- PA0912: hypothetical protein
- PA0914: hypothetical protein
- PA0952: hypothetical protein
- PA0975: radical activating enzyme [Coenzyme transport and metabolism]
- PA0976: 7-cyano-7-deazaguanine synthase [Nucleotide transport and metabolism]
- PA0987: hypothetical protein [Replication, recombination and repair]
- PA0989: hypothetical protein
- cupC1 (PA0992): fimbrial subunit CupC1 [Cell motility]
- PA1037: hypothetical protein [Function unknown]
- PA1108: major facilitator superfamily transporter [Amino acid transport and metabolism]
- PA1112a: hypothetical protein [Function unknown]
- PA1153: hypothetical protein [Transcription]
- PA1154: hypothetical protein [Replication, recombination and repair]
- PA1209: hypothetical protein [Inorganic ion transport and metabolism]
- PA1233: hypothetical protein [Function unknown]
- PA1251: chemotaxis transducer [Cell motility]
- PA1253: semialdehyde dehydrogenase [Energy production and conversion]
- PA1261: transcriptional regulator [Transcription]
- cyoD (PA1320): cytochrome o ubiquinol oxidase subunit IV [Energy production and conversion]
- PA1332: hypothetical protein
- PA1347: transcriptional regulator [Transcription]
- PA1399: transcriptional regulator [Transcription]
- PA1466: hypothetical protein [Post-translational modification, protein turnover,and chaperones]
- PA1491: transporter [Amino acid transport and metabolism]
- PA1501: hypothetical protein [Carbohydrate transport and metabolism]
- PA1567: hypothetical protein [Amino acid transport and metabolism]
- PA1577: hypothetical protein [Function unknown]
- PA1598: 3-methyl-2-oxobutanoate hydroxymethyltransferase [Coenzyme transport and metabolism]
- kdpA (PA1633): potassium-transporting ATPase subunit A [Inorganic ion transport and metabolism]
- PA1700: hypothetical protein [Function unknown]
- PA1824: hypothetical protein [Function unknown]
- PA1825: hypothetical protein
- PA1833a: alpha/beta hydrolase [Function unknown]
- PA1837a: hypothetical protein [Function unknown]
- PA1854: hypothetical protein [Signal transduction mechanisms]
- PA1873: hypothetical protein [Inorganic ion transport and metabolism]
- PA1874: hypothetical protein [Cell wall/membrane/envelope biogenesis]
- PA1879: hypothetical protein [Transcription]
- PA1883: NADH-quinone oxidoreductase subunit A [Energy production and conversion]
- nrdG (PA1919): class III (anaerobic) ribonucleoside-triphosphate reductase activating protein NrdG [Post-translational modification, protein turnover,and chaperones]
- PA1921: hypothetical protein [Secondary metabolites biosynthesis, transport, and catabolism]
- PA1932: hydroxylase molybdopterin-containing subunit [Energy production and conversion]
- PA1933: hydroxylase large subunit [Energy production and conversion]
- PA1938: hypothetical protein [Replication, recombination and repair]
- PA1951: hypothetical protein [Cell wall/membrane/envelope biogenesis]
- PA1952: hypothetical protein
- PA1953: hypothetical protein [Function unknown]
- PA1970: hypothetical protein
- braZ (PA1971): branched-chain amino acid transport system 3 carrier protein [Intracellular trafficking, secretion, and vesicular transport]
- PA2021: hypothetical protein [Function unknown]
- PA2033: hypothetical protein [Inorganic ion transport and metabolism]
- PA2070: hypothetical protein [Inorganic ion transport and metabolism]
- PA2145: hypothetical protein
- PA2157: hypothetical protein [Function unknown]
- PA2178: hypothetical protein [Function unknown]
- PA2187: hypothetical protein [Function unknown]
- pslN (PA2244): hypothetical protein [Replication, recombination and repair]
- PA2266: cytochrome C [Energy production and conversion]
- PA2268: hypothetical protein [Nucleotide transport and metabolism]
- PA2284: hypothetical protein
- PA2286: hypothetical protein [Post-translational modification, protein turnover,and chaperones]
- PA2287: hypothetical protein
- PA2319: transposase [Replication, recombination and repair]
- PA2377: hypothetical protein [Inorganic ion transport and metabolism]
- pvdE (PA2397): pyoverdine biosynthesis protein PvdE [Inorganic ion transport and metabolism]
- PA2441: hypothetical protein
- PA2455: hypothetical protein [Function unknown]
- PA2458: hypothetical protein [Cell wall/membrane/envelope biogenesis]
- PA2500: major facilitator superfamily transporter [Inorganic ion transport and metabolism]
- PA2501: hypothetical protein
- antB (PA2513): anthranilate dioxygenase small subunit [Secondary metabolites biosynthesis, transport, and catabolism]
- PA2524: two-component sensor [Signal transduction mechanisms]
- PA2551: transcriptional regulator [Transcription]
- PA2563: sulfate transporter [Inorganic ion transport and metabolism]
- PA2635: hypothetical protein [Function unknown]
- PA2636: hypothetical protein [Secondary metabolites biosynthesis, transport, and catabolism]
- PA2678: ABC transporter permease [Carbohydrate transport and metabolism]
- pfeA (PA2688): ferric enterobactin receptor [Inorganic ion transport and metabolism]
- PA2689: hypothetical protein [Function unknown]
- PA2712: hypothetical protein [Amino acid transport and metabolism]
- PA2746: hypothetical protein
- PA2746a: hypothetical protein
- PA2761: hypothetical protein
- PA2763a: hypothetical protein
- PA2768: hypothetical protein
- PA2771: hypothetical protein [Signal transduction mechanisms]
- PA2803: hypothetical protein [Function unknown]
- PA2804: hypothetical protein [Function unknown]
- PA2838: transcriptional regulator [Transcription]
- PA2878: hypothetical protein [Function unknown]
- PA2914: ABC transporter permease [Inorganic ion transport and metabolism]
- PA2919: hypothetical protein
- PA3016: hypothetical protein
- PA3036: hypothetical protein [Function unknown]
- PA3037: hypothetical protein [Function unknown]
- PA3051: hypothetical protein [Function unknown]
- PA3122: transcriptional regulator [Transcription]
- PA3137: major facilitator superfamily transporter [Amino acid transport and metabolism]
- PA3258: hypothetical protein [Signal transduction mechanisms]
- oprP (PA3279): phosphate-specific outer membrane porin OprP [Inorganic ion transport and metabolism]
- PA3298: hypothetical protein
- PA3325: hypothetical protein [Function unknown]
- PA3341: transcriptional regulator [Transcription]
- PA3359: hypothetical protein [Function unknown]
- PA3389: ring-cleaving dioxygenase [Amino acid transport and metabolism]
- PA3422: hypothetical protein [Cell wall/membrane/envelope biogenesis]
- PA3467: major facilitator superfamily transporter [Amino acid transport and metabolism]
- PA3497: hypothetical protein [Inorganic ion transport and metabolism]
- PA3532: hypothetical protein [Carbohydrate transport and metabolism]
- alg8 (PA3541): glycosyltransferase alg8 [Cell wall/membrane/envelope biogenesis]
- algK (PA3543): alginate biosynthesis protein AlgK [Function unknown]
- algG (PA3545): alginate-c5-mannuronan-epimerase AlgG [Inorganic ion transport and metabolism]
- PA3573: major facilitator superfamily transporter [Amino acid transport and metabolism]
- nalD (PA3574): transcriptional regulator [Transcription]
- PA3605: hypothetical protein [Amino acid transport and metabolism]
- potA (PA3607): polyamine transporter ATP-binding protein PotA [Amino acid transport and metabolism]
- PA3711: transcriptional regulator [Transcription]
- nalC (PA3721): transcriptional regulator [Transcription]
- PA3851: hypothetical protein [Function unknown]
- PA3865a: hypothetical protein
- PA3897: hypothetical protein [Amino acid transport and metabolism]
- fecA (PA3901): Fe(III) dicitrate transporter FecA [Inorganic ion transport and metabolism]
- PA3993: transposase [Replication, recombination and repair]
- PA4089: 3-ketoacyl-ACP reductase [Lipid transport and metabolism]
- hpaC (PA4092): 4-hydroxyphenylacetate 3-monooxygenase small subunit [Function unknown]
- PA4098: short-chain dehydrogenase [Lipid transport and metabolism]
- PA4100: dehydrogenase [Amino acid transport and metabolism]
- hpcG (PA4127): 2-oxo-hepta-3-ene-1,7-dioic acid hydratase [Secondary metabolites biosynthesis, transport, and catabolism]
- PA4128: 2,4-dihydroxyhept-2-ene-1,7-dioic acid aldolase [Carbohydrate transport and metabolism]
- PA4149: hypothetical protein [Lipid transport and metabolism]
- fepG (PA4161): ferric enterobactin transporter FepG [Inorganic ion transport and metabolism]
- fpvB (PA4168): second ferric pyoverdine receptor FpvB [Inorganic ion transport and metabolism]
- PA4173: hypothetical protein [Translation, ribosomal structure and biogenesis]
- PA4179: porin [Function unknown]
- PA4186: hypothetical protein [Amino acid transport and metabolism]
- PA4187: major facilitator superfamily transporter [Amino acid transport and metabolism]
- opmD (PA4208): hypothetical protein [Cell wall/membrane/envelope biogenesis]
- PA4218: transporter [Amino acid transport and metabolism]
- PA4313: hypothetical protein [Function unknown]
- PA4350: hypothetical protein [Function unknown]
- PA4351: acyltransferase [Lipid transport and metabolism]
- PA4382: hypothetical protein [Function unknown]
- PA4392: hypothetical protein [Replication, recombination and repair]
- PA4517: hypothetical protein [Function unknown]
- PA4540: hypothetical protein [Intracellular trafficking, secretion, and vesicular transport]
- PA4586: hypothetical protein
- PA4634: hypothetical protein [Function unknown]
- PA4635: hypothetical protein [Function unknown]
- PA4636a: hypothetical protein [Function unknown]
- PA4637a: hypothetical protein
- PA4648: hypothetical protein [Function unknown]
- PA4653: hypothetical protein [Function unknown]
- lldP (PA4770): L-lactate permease [Energy production and conversion]
- PA4804: amino acid permease [Amino acid transport and metabolism]
- lipC (PA4813): lipase LipC [Function unknown]
- PA4821: transporter [Defense mechanisms]
- PA4871: hypothetical protein
- PA4873: heat-shock protein [Post-translational modification, protein turnover,and chaperones]
- PA4990: SMR multidrug efflux transporter [Intracellular trafficking, secretion, and vesicular transport]
- PA5219: hypothetical protein [Amino acid transport and metabolism]
- PA5246: hypothetical protein [Secondary metabolites biosynthesis, transport, and catabolism]
- PA5384: lipolytic protein [Lipid transport and metabolism]
- cdhB (PA5385): carnitine dehydrogenase [Function unknown]
- PA5396: hypothetical protein [Amino acid transport and metabolism]
- PA5405: hypothetical protein
- PA5407: hypothetical protein [Cell cycle control, cell division, chromosome partitioning]
- gbcB (PA5411): protein GbcB [Energy production and conversion]
- glyA1 (PA5415): serine hydroxymethyltransferase [Amino acid transport and metabolism]
- soxG (PA5419): sarcosine oxidase subunit gamma [Amino acid transport and metabolism]
- PA5468: citrate transporter [Energy production and conversion]
- PA5537: hypothetical protein
- pyrQ (PA5541): dihydroorotase [Nucleotide transport and metabolism]
- PA5548: major facilitator superfamily transporter [Amino acid transport and metabolism]
- PA5566: hypothetical protein [Carbohydrate transport and metabolism]
